Organism: Bos taurus
Source: Gene Ontology annotations
Aspect: biological process
Evidence codes: IBA biological aspect of ancestor; IEA electronic annotation; ISS sequence or structural similarity

Genes annotated directly (3):
- CSF3 (colony stimulating factor 3): involved in, IBA
- GATA3 (GATA binding protein 3): involved in, ISS
- UCP2 (uncoupling protein 2): involved in, ISS; IEA

Genes annotated directly: involved in, IEA (9):
- ARID3C (AT-rich interaction domain 3C)
- BMP4 (bone morphogenetic protein 4)
- CD4 (CD4 molecule)
- CSF2 (colony stimulating factor 2)
- IFNG (interferon gamma)
- IL15 (interleukin 15)
- IL33R (interleukin 33 receptor)
- SIRT1 (sirtuin 1)
- SOCS1 (suppressor of cytokine signaling 1)

Further genes annotated to more specific terms (4):
NR3C1, NRROS, QKI, VPS54

GO term: macrophage differentiation
The process in which a relatively unspecialized monocyte acquires the specialized features of a macrophage.
Identifier: GO:0030225
Synonyms: macrophage cell differentiation
Parent terms: is a myeloid leukocyte differentiation; is a mononuclear cell differentiation
Child terms with annotated genes: microglia differentiation (4)
